Disease: persistent Mullerian duct syndrome
Species: Homo sapiens
Database: Rat Genome Database disease ontology annotations
Description: A pseudohermaphroditism that is characterized by the persistence of Mullerian duct derivatives (i.e. uterus, cervix, fallopian tubes and upper two thirds of vagina) in a phenotypically and karyotypically male.
Identifier: DOID:0050791
Synonyms: AMHR2-related condition; FEMALE GENITAL DUCTS IN OTHERWISE NORMAL MALE; hernia uteri inguinale; Persistent M?llerian Duct Syndrome; persistent Muellerian duct syndrome; persistent mullerian duct syndrome, types 1 and 2
Parent terms: is a reproductive system disease; is a syndrome; is a pseudohermaphroditism; is a 46, XY Disorders of Sex Development
Evidence codes: EXP inferred from experiment; IAGP association of genotype and phenotype; ISS sequence or structural similarity

Genes annotated directly (2):
- AMH (anti-Mullerian hormone): EXP from CTD; IAGP from ClinVar; IAGP from OMIM; 4 more
- AMHR2 (anti-Mullerian hormone receptor type 2): EXP from CTD; IAGP from ClinVar; IAGP from OMIM; 7 more
